# regulation of peroxisome proliferator activated receptor signaling pathway

Organism: Mus musculus
Source: Gene Ontology annotations
Aspect: biological process
Evidence codes: IMP mutant phenotype

Any process that modulates the frequency, rate or extent of the peroxisome proliferator activated receptor signaling pathway.

Genes annotated directly (2):
- Alox15 (arachidonate 15-lipoxygenase): involved in, IMP PMID:10432118
- Sirt1 (sirtuin 1): involved in, IMP PMID:15175761

Further genes annotated to more specific terms (17):
- Twist1 (twist basic helix-loop-helix transcription factor 1)
- Fabp5 (fatty acid binding protein 5, epidermal)
- Ptgis (prostaglandin I2 (prostacyclin) synthase)
- Jund (jun D proto-oncogene, AP-1 transcription factor subunit)
- Asxl2 (ASXL transcriptional regulator 2)
- Stub1 (STIP1 homology and U-Box containing protein 1)
- Lmo3 (LIM domain only 3)
- Plin5 (perilipin 5)
- Stard10 (StAR related lipid transfer domain containing 10)
- Huwe1 (HECT, UBA and WWE domain containing 1)
- Paqr3 (progestin and adipoQ receptor family member III)
- Cited2 (Cbp/p300-interacting transactivator, with Glu/Asp-rich carboxy-terminal domain, 2)
- Asxl1 (ASXL transcriptional regulator 1)
- Alox8 (arachidonate 8-lipoxygenase)
- Gps2 (G protein pathway suppressor 2)
- Bmp2 (bone morphogenetic protein 2)
- Lep (leptin)

Identifier: GO:0035358
Synonyms: regulation of peroxisome proliferator activated receptor signalling pathway; regulation of peroxisome proliferator-activated receptor signaling pathway; regulation of PPAR signaling pathway
Parent terms: is a regulation of intracellular signal transduction
Regulates: regulates peroxisome proliferator activated receptor signaling pathway
Child terms with annotated genes: negative regulation of peroxisome proliferator activated receptor signaling pathway (6); positive regulation of peroxisome proliferator activated receptor signaling pathway (11)
